InterPro Predicted Protein Domain Annotations
Organism: Homo sapiens
Source: Harmonizome
Protein domains predicted for gene products based on sequence similarity to known domain signatures

DNA repair protein RadA: RUVBL2
Transient receptor potential channel, vanilloid 1: TRPV1
G8 domain: CEMIP, PKHD1, PKHD1L1, CEMIP2
PTR2 family proton/oligopeptide symporter, conserved site: SLC15A1, SLC15A2, SLC15A4
Toll-like receptor: TLR1, TLR10, TLR2, TLR4, TLR6
Carbohydrate kinase, FGGY-related: FGGY
RPA-interacting protein, central domain: RPAIN
ER membrane protein complex subunit 10: EMC10
Vps5 C-terminal: SNX1, SNX2, SNX32, SNX5, SNX6
Enolase-phosphatase E1: ENOPH1
Glycoside hydrolase, family 2, immunoglobulin-like beta-sandwich: GUSB, LOC100653061, MANBA
Signal recognition particle receptor, alpha subunit, N-terminal: SRPRA
Ribosomal protein L1, chordata: MRPL1
Cytochrome b/b6, C-terminal: MT-CYB
Conserved oligomeric Golgi complex subunit 7: COG7
1-phosphatidylinositol 4,5-bisphosphate phosphodiesterase delta-3: PLCD3
Glutaredoxin-like: C5orf63
SGF29 tudor-like domain: SGF29
Solute carrier family 23 member 3: SLC23A3
Exosome-associated factor Rrp47/DNA strand repair C1D: C1D
Actin-related protein 2/3 complex subunit 1A: ARPC1A
Eukaryotic translation initiation factor 3 subunit E, N-terminal: EIF3E
NADH:ubiquinone oxidoreductase, subunit G, iron-sulphur binding: NDUFS1
SS18 family: SS18, SS18L1, SS18L2
Methylthioribose-1-phosphate isomerase: MRI1
Methionyl-tRNA synthetase: MARS1, MARS2
Interferon-related developmental regulator, C-terminal: IFRD1, IFRD2
DNA fragmentation factor 45kDa C-terminal domain: DFFA
Anaphase-promoting complex subunit 4 long domain: ANAPC4
Neurohypophysial hormone: AVP, OXT
